Set: ZBTB20-AS1
Species: Homo sapiens
Database: Enrichr library lncHUB lncRNA Co-Expression
Set type: genes whose expression correlates most with the named gene across public RNA-seq samples
Resource: https://amp.pharm.mssm.edu/lnchub/

Genes (100):
PHC3, ZNF782, USP45, NEBL, TAS2R3, ZNF460, OCLM, SPDYE5, TAS2R19, HELZ, TAS2R13, POU5F2, ZC3H6, ZNF484, OR2A2, ZNF81, UBN2, VPS13B, LCOR, OR1L6, BDP1, INO80D, KMT2C, ELK4, ZNF717,
NOTCH2NLA, OR1L4, GDAP2, TNRC6B, MGA, HAPSTR1, GPR18, TAS2R30, NHLRC2, ZNF483, ZNF805, OR51S1, MAP3K2, ZBTB20, ZNF587B, ALMS1, DIP2C-AS1, ANKAR, ASH1L, TAS2R4, N4BP2L2, ANKRD61, BIRC6, KIAA0825, ATXN1,
USF3, SPATA31G1, OR14A2, GCNT7, CDR1, RC3H1, ZNF407, BLTP1, GPR52, ANKRD36, SPDYE16, NFAT5, WDR74, VPS13C, AGO3, BAZ2B, TYW5, ADAM20, TAS2R50, ZBED6, TAS2R46, CPLANE1, CCDC144A, ATXN7, KCNRG,
ATAD2B, OR51C1, PBOV1, STX17, CHD9, ZNF891, ZNF852, TAS2R31, ERCC6L2, MBD5, BRAF, MYSM1, OR51T1, SPDYE1, ZBTB37, SHPRH, BRWD1, C11orf65, XRN1, LPP, CCDC7, ZNF91, ANKRD36B, PRSS48, LNPEP
